protein localization to paranode region of axon
Sus scrofa, Gene Ontology annotations

A cellular protein localization process in which a protein is transported to, or maintained at, the paranode region of an axon.

Identifier: GO:0002175
Synonyms: protein localisation to paranode region of axon
Parent terms: is a protein localization to axon
Aspect: biological process
Evidence codes: IEA electronic annotation

Genes annotated directly (1):
- CNTNAP1 (contactin associated protein 1): involved in, IEA
